Organism: Mus musculus
Source: Mouse Genome Informatics, Mammalian Phenotype annotations of single-gene genotypes

Genes whose perturbation gives this phenotype (15):
- Bsn (bassoon): Bsn<tm1Gund>/Bsn<tm1Gund> PMID:15829963
- Cabp2 (calcium binding protein 2): Cabp2<tm1b(KOMP)Mbp>/Cabp2<tm1b(KOMP)Mbp> PMID:28183797
- Cacna1d (calcium channel, voltage-dependent, L type, alpha 1D subunit): Cacna1d<tm1Jst>/Cacna1d<tm1Jst> PMID:10929716; Cacna1d<tm1Jst>/Cacna1d<tm1Jst> PMID:14645476
- Chrna10 (cholinergic receptor, nicotinic, alpha polypeptide 10): Chrna10<tm1Jbou>/Chrna10<tm1Jbou> PMID:18077337
- Chrna9 (cholinergic receptor, nicotinic, alpha polypeptide 9): Chrna9<tm1Elgo>/Chrna9<tm1Elgo> PMID:19166271; Chrna9<tm1Elgo>/Chrna9<+> PMID:19166271
- Clrn1 (clarin 1): Clrn1<tm1.2Ugpa>/Clrn1<tm1.2Ugpa> PMID:29985171
- Clrn2 (clarin 2): Clrn2<mpc169H>/Clrn2<mpc169H> PMID:31448880
- Hpn (hepsin): Hpn<tm1Qwu>/Hpn<tm1Qwu> PMID:17620368
- Kcnma1 (potassium large conductance calcium-activated channel, subfamily M, alpha member 1): Kcnma1<tm1Rwa>/Kcnma1<tm1Rwa> PMID:17135251; Kcnma1<tm1Ruth>/Kcnma1<tm1Ruth> PMID:16763026
- Myo15a (myosin XVA): Myo15a<tm1.1Jebd>/Myo15a<tm1.1Jebd> PMID:26302205
- Nptn (neuroplastin): Nptn<pitch>/Nptn<pitch> PMID:26740663
- Otof (otoferlin): Otof<tm1Ugds>/Otof<tm1Ugds> PMID:17055430; Otof<tm1.1Erei>/Otof<tm1.1Erei> PMID:21451027
- Pax8 (paired box 8): Pax8<tm1Pgr>/Pax8<tm1Pgr> PMID:17376978
- Slc17a8 (solute carrier family 17 (sodium-dependent inorganic phosphate cotransporter), member 8): Slc17a8<tm1Selm>/Slc17a8<tm1Selm> PMID:18674745
- Thrb (thyroid hormone receptor beta): Thrb<tm1Df>/Thrb<tm1Df> PMID:11739587; Thrb<tm1Df>/Thrb<tm1Df> PMID:11726557

Phenotype: abnormal cochlear inner hair cell physiology
any functional anomaly in processes pertinent to the function of cochlear IHCs which constitute the true sensory cell type sending impulses via the cochlear (auditory) nerve
Identifier: MP:0004433
Synonyms: abnormal cochlear IHC physiology
Parent terms: is a abnormal cochlear hair cell physiology
